Organism: Homo sapiens
Source: Enrichr library Rare Diseases AutoRIF ARCHS4 Predictions
Set type: genes associated with a disease
Resource: https://amp.pharm.mssm.edu/geneshot/

Genes (200):
ANXA8L1, SMURF1, SLK, EIF4G1, CDC42BPG, KIAA1671, CAPN1, PPP1R13L, CLDN1, LSR, CAPNS2, ITPKC, CBLC, JAG2, FZD6, KRTDAP, JUP, RPS6KA4, HDGF, TRIM29, SACK1H, SDC4, TMBIM1, CLUH, ESRP2,
CLCA2, ANXA8, ST14, GRHL3, GJB3, KRT16, ITGB4, RHOD, KRT17, NFE2L1, ADAM15, ITGA3, C22orf23, ARHGEF5, DDR1, TGFA, SNX33, RIPK4, EHF, CDC42BPB, IL20RB, CAST, LYPD3, BAIAP2L1, RAB25,
STK24, IFFO2, DUSP7, ITPR3, DUOXA1, PLCH2, TMEM63B, CERS3, POF1B, ALS2CL, IRF6, CD9, RARG, FGFBP1, SCRIB, LY6D, KLK5, CTNND1, PRSS22, KRT75, ZNF750, TFCP2L1, GRHL2, BNC1, SCNN1A,
HAS3, MST1R, KRT15, PGLYRP3, TRAF7, F11R, PPL, SACK1B, SERPINB13, GJB6, DSG2, DSC2, OSBP, CDH3, LAMB3, NDRG1, CLTB, LAD1, DMKN, GJB5, TINAGL1, PTHLH, HR, IVL, SACK1G,
SDC1, DSC3, CNOT12, CEP170B, ARHGEF34P, FERMT1, TACSTD2, TP63, AQP3, KRT17P2, MYO1B, FAM120A, EVPL, PTPRF, ACTN4, ITGB6, KRT6A, S100A14, KRT7, MINK1, WFDC5, EPHA2, ALOXE3, KCTD11, ESRP1,
SPINT1, PROM2, PTPRK, EPS8L2, SEMA4B, CALML3, KRT5, MICALL1, KRT6C, NECTIN1, PKP1, PNLIPRP3, KLF5, DSG1, SFN, DSP, DSC1, COL17A1, GALNT3, DSG3, GJB2, PKP3, UPF1, SEMA3F, CRYBG2,
TGM1, KRT6B, ELMO3, CDH1, KRT14, KLK7, F3, PCDH1, GIPC1, KPLCE, RAD23B, LAMC2, GPR87, FLNB, ZDHHC5, LAMA3, ITGA6, ITGA2, NHSL3, MMP10, CWH43, COL7A1, SERPINB5, FOXN1, TCF20,
FXYD3, TJP2, PLXNB2, GJB4, CSTA, TNS4, MYO5B, C1orf116, EPPK1, ABCA12, NOP9, SERINC2, CDS1, AHNAK2, PERP, CELSR1, ADGRF4, CPA4, S100A16, TNFRSF21, AREG, LAMA5, MAL2, FAT2, LGALS7

Set: Ankyloblepharon filiforme adnatum cleft palate
